microRNA set: Insig1
Species: Rattus norvegicus
Database: miEAA, miRTarBase mature

microRNAs (3):
rno-miR-29a-3p, rno-miR-29b-3p, rno-miR-29c-3p
